Set: coelom
Species: Homo sapiens
Database: Harmonizome dataset TISSUES Text-mining Tissue Protein Expression Evidence Scores
Description: The cavity within the body of all animals higher than the coelenterates and certain primitive worms, formed by the splitting of the embryonic mesoderm into two layers. In mammals it forms the peritoneal, pleural, and pericardial cavities. (BRENDA Tissue and Enzyme Source Ontology, BTO_0001707)
Set type: tissue
Association: protein-tissue associations from automated text-mining of biomedical literature
Measurement: association by text-mining

Genes (634):
CALB2, MSLN, PTGER4, WT1, KRT5, THBD, FN1, CDH1, TGFB1, TP53, NCAPD3, CD44, NCAPD2, F8, CD86, NF2, KRT7, PLG, ICAM1, PLAT, ALB, PDPN, SERPINE1, CD34, IL1B,
KRT19, BST1, NKX2-1, CD68, CDKN2A, SLC2A1, IL6, TNF, CXCL8, FUT4, MMP2, AQP1, PAX8, MUC16, CCL2, VCAM1, FGF9, CDH2, TERT, PLAU, LGALS3, UPK3B, PDGFA, NAPSA, VIL1,
VEGFA, EGFR, BCL6, CHMP2A, SEBOX, FGF1, MESP1, TCF21, KRT20, TGFB3, AKT1, CCN2, ABLIM3, LRRN4, SDC1, DES, MMP9, HRAS, SOD2, CAT, HBA1, PDGFB, CITED1, SMAD2, HBA2,
SEMA4B, CDKN2B, TSPAN4, PGR, MFGE8, MET, WARS1, ZEB1, IL1A, PTPRC, EPS8L2, EIF4A2, NRAS, EPCAM, MCOLN1, PIK3CG, TBX18, F3, NOM1, GCSH, KRT18, PCNA, RASSF1, RIPK2, ECSIT,
CD5, ENO2, JUN, LYZ, IGF2, TWIST1, KRAS, CLNS1A, ITGA4, TUSC2, ALPG, ALPL, SPRY1, ALPP, COL8A2, FLT1, SSH2, SPRED1, ITIH4, TGFB2, POPDC2, FGF2, TIMP2, VWF, PSMD7,
GLB1, EWSR1, SMARCD1, RIGI, GFAP, XIAP, ENPP6, CD19, LSM10, PROC, CD38, MTOR, EZR, CCND2, SYP, FTL, MLXIP, FTH1, SDC4, FGF7, MECOM, FBXO3, SEMA3G, LHX9, ACP3,
CCND1, KLF10, CA9, TXN, MMP14, CALD1, PAX2, PUF60, MLPH, FGF10, MIER1, SHH, HMGB1, SMTN, TIMP1, TJP1, MLANA, AGAP2, BAP1, CXCL1, CA6, CA1, TICAM2, SDK1, SMAD3,
CTNNB1, OTOA, INS, FGFR2, KRT77, GPC3, CLDN4, CDX2, MDM2, MUC1, ZAP70, IGF1, NRP1, CDKN1A, ITGA3, CLSTN1, MUC4, FOSL1, CRP, ICAM2, MNX1, BSG, PDGFRB, ALK, RNF138,
ERBB2, ITIH2, MCAM, NOTCH1, ITGB2, PLXNA1, ETS1, KRT37, KITLG, DDX39A, FOXF1, KDR, MB, EVL, CD4, MMP7, TNC, CD46, NID1, AQP3, RDX, PDGFRA, CD24, CCL3, SEMA6D,
SELE, RAB12, TLR3, MIB1, ENPP2, CD7, COTL1, ITIH1, STRCP1, STRC, MCM7, AQR, CD9, NPM2, KRT8, RARRES1, ILK, CASP9, RPL34, CSPG5, MTAP, CASP8, PODXL, MCCC1, MMP1,
CHD1, ITLN1, IGF2BP3, PSG9, BMP4, MSN, EEF1D, HAS2, B2M, PITX2, RB1, TFRC, CD79A, HSPA1A, NAGPA, TF, GPM6A, SFTPB, CDK6, BOK, POU4F2, PIP, TAP1, KRT6B, ANXA1,
PTGS2, VCAN, VIM, ARPC3, FHIT, NDC80, ACTA2, FOS, PARP1, MGMT, ST18, SERPINC1, DDX24, IL13, CADM1, PLXNB2, LVRN, WIF1, HGF, SYNCRIP, SNAI1, PDLIM7, AFP, FRAS1, GJA1,
LGALS3BP, ITIH3, PNMA2, WNT7B, F2, BAX, FAF1, TSPO, CCL5, SSH1, POFUT1, DMTN, FRY, DEFB123, BPI, LRRC4C, ARHGAP32, BCL2L1, BIRC5, PSME4, SP1, CASP3, LY96, DIO2, PKHD1L1,
PDGFD, HAUS3, TLR4, RPL18A, CDH3, TLR2, IFNGR2, SPAG7, SLC49A4, KLHL27, MDK, VIPAS39, LBP, VPS33A, SLC6A16, PLCL1, SHD, FSCN2, MOCS1, SLC6A9, SYNE3, TMTC1, SLC6A5, HRK, FSCN1,
NOTO, HSPA8, PITX1, SLC6A18, ADAMTS7, ADSL, SLC6A17, SLC6A12, FSCN3, SBF2, PSMA6, SLC6A13, VPS33B, SHC2, C3, HSPA4, PPP1R15A, PDPK1, HM13, RBM8A, GLDN, TNFSF10, LMBRD1, CASP4, SLC6A14,
IL3, COPB2, CLEC4G, HDAC11, DPYD, HDAC2, CA8, SLC6A20, EIF4EBP1, GLRA2, MTMR2, DVL1, SLC6A15, SPAG11A, CSTB, HSD17B1, MYL12A, POLA2, S100A12, AXL, ITGB8, TYRO3, ITGB6, SPAG11B, KIF1A,
OGA, SLC6A11, CALU, TYMS, SLC6A8, RAB2A, CUL4A, SFRP4, COPA, CALR, XAF1, TOLLIP, MGAT4C, DVL3, HTRA1, FGFR1, POLR2A, SLC6A19, FCN3, PIAS3, CSF2, CP, SPG7, TPBG, FCN2,
CHEK1, SCNN1D, SLC20A2, MIR31, ZHX2, IGHV3-30, GREM1, SLURP1, EMD, IGFBP4, SELENOS, ZDHHC8, EPS15, GNA15, TYMP, GNA11, RBSN, ITGAL, AK7, ITGB7, CLDN11, NPC2, SERPINB2, NAGA, DPP4,
RAP1A, ARHGAP1, SLC6A6, NEB, TLR6, AZU1, SLC6A3, PPP6C, IGHV4-39, MT2A, PPP5C, PPP3CC, PPP2CB, SIX2, SPAM1, PPEF1, TNNT1, MBL2, RECQL5, PPP1CB, PIGG, AIF1, RAC3, TFPI, JUNB,
GSR, PPP3CB, PRPF19, TG, EIF4E, GSTA3, GSTA4, GSTA2, SIRT1, PPP1CC, GSTA1, RRM1, PPP1R14A, LTF, FXYD1, NDRG1, PPP3CA, ETS2, CEP104, PSMB5, TIMP4, SECISBP2, SELENOF, LRP4, RET,
SPARCL1, IRS1, KAT7, AHNAK, TGFBI, POLD1, IGFBP1, FOLR1, SIAE, IFNA1, DHDH, HMBS, BCL2L11, FUCA1, IGFBP2, CLMP, PRCP, INCENP, HES2, CDIPT, SLC29A1, ZEB2, IL32, CD3E, IGFBP3,
IFNGR1, MYC, LTBP3, MELTF, CCNH, ERCC1, LTBP2, NTSR1, TNFAIP6, MAPK7, EEF1A1P6, HADHA, SNAPC1, HAPLN1, MCL1, PAPPA, CDKN2C, METAP2, DHFR, ABCB1, YAP1, SLC46A1, MAPK9, LTBP1, RPS6KB1,
PRDX5, MYCL, FZD2, TP63, EEF1A1, NLRP3, C19orf48P, DKK1, WNT5A, TTPA, ITGB4, SLC6A2, PGLYRP1, FGFR4, CDC6, SRC, GLIS2, GABARAP, RAC1, WNT3, SPHK2, KLRD1, CHEK2, TIMP3, MGAM,
IGF1R, SFTPD, HAT1, MAEA, ADAM12, FPGS, RFX1, CCND3, PTPN1, HAS3, IGLV2-8, CSH1, FANCD2, S100A4, GAL, HMOX1, BUB1B, TOP2A, IL4R, PGF, CSH2, PRIMA1, CTSA, AKT3, MYLK,
NT5C, DDX19B, ADCYAP1, HSP90AA1, KLKB1, FST, THRSP, PPP4C, CRTAM, GJA4, COL1A2, PPP1CA, S100A8, UBE2B, MYO5A, TLR1, CCL13, RRAD, CARS1, MAPKAPK2, SLC7A11, NRP2, STAT3, ANXA4, LEF1,
DSP, AURKAIP1, BDKRB1, HAND2, NDUFAB1, CSF1R, ESR1, TIE1, FLNA
